Macrophage colony-stimulating factor 1 (CSF1)
Therapeutic Target Database, clinical trial target

Gene: CSF1
Synonyms: Processed macrophagecolony-stimulating factor 1; MCSF; M-CSF; Lanimostim; CSF-1
Function: Promotes the release of proinflammatory chemokines, and thereby plays an important role in innate immunity and in inflammatory processes. Plays an important role in the regulation of osteoclast proliferation and differentiation, the regulation of bone resorption, and is required for normal bone development. Required for normal male and female fertility. Promotes reorganization of the actin cytoskeleton, regulates formation of membrane ruffles, cell adhesion and cell migration. Plays a role in lipoprotein clearance. Cytokine that plays an essential role in the regulation of survival, proliferation and differentiation of hematopoietic precursor cells, especially mononuclear phagocytes, such as macrophages and monocytes.

Drugs by highest clinical status
Phase 2: RG7155 (antagonist)
Phase 1: Emactuzumab (antagonist); PLX73086 (antagonist); MSC110
